Organism: Homo sapiens
Source: Harmonizome dataset HMDB Metabolites of Enzymes
Set type: metabolite
Association: protein-metabolite associations by manual literature curation
Measurement: association by literature curation

Genes (108):
- PLPP3 (phospholipid phosphatase 3)
- ARHGAP45 (Rho GTPase activating protein 45)
- PRKD2 (protein kinase D2)
- PRKCD (protein kinase C delta)
- ROCK1 (Rho associated coiled-coil containing protein kinase 1)
- DGKQ (diacylglycerol kinase theta)
- RAF1 (Raf-1 proto-oncogene, serine/threonine kinase)
- MOGAT1 (monoacylglycerol O-acyltransferase 1)
- PLCD1 (phospholipase C delta 1)
- UNC13C (unc-13 homolog C)
- TRPC6 (transient receptor potential cation channel subfamily C member 6)
- SGMS2 (sphingomyelin synthase 2)
- DGKK (diacylglycerol kinase kappa)
- ARHGEF2 (Rho/Rac guanine nucleotide exchange factor 2)
- LIPG (lipase G, endothelial type)
- DGAT1 (diacylglycerol O-acyltransferase 1)
- PNPLA2 (patatin like domain 2, triacylglycerol lipase)
- PNLIP (pancreatic lipase)
- TRPC7 (transient receptor potential cation channel subfamily C member 7)
- DEF8 (differentially expressed in FDCP 8 homolog)
- PLCB2 (phospholipase C beta 2)
- STAC3 (SH3 and cysteine rich domain 3)
- PNPLA4 (patatin like domain 4, phospholipase and triacylglycerol lipase)
- AGK (acylglycerol kinase)
- CHPT1 (choline phosphotransferase 1)
- PLPP2 (phospholipid phosphatase 2)
- VAV3 (vav guanine nucleotide exchange factor 3)
- RASGRP2 (RAS guanyl releasing protein 2)
- PLCB1 (phospholipase C beta 1)
- PRKCI (protein kinase C iota)
- KSR1 (kinase suppressor of ras 1)
- ARHGAP29 (Rho GTPase activating protein 29)
- DGKD (diacylglycerol kinase delta)
- ROCK2 (Rho associated coiled-coil containing protein kinase 2)
- CDIPT (CDP-diacylglycerol--inositol 3-phosphatidyltransferase)
- PLEKHM3 (pleckstrin homology domain containing M3)
- DGKG (diacylglycerol kinase gamma)
- ARAF (A-Raf proto-oncogene, serine/threonine kinase)
- PLCB3 (phospholipase C beta 3)
- PRKCE (protein kinase C epsilon)
- PLCG1 (phospholipase C gamma 1)
- GMIP (GEM interacting protein)
- PRKCQ (protein kinase C theta)
- CEL (carboxyl ester lipase)
- CDC42BPA (CDC42 binding protein kinase alpha)
- PRKCA (protein kinase C alpha)
- PRKCB (protein kinase C beta)
- PLCD3 (phospholipase C delta 3)
- PNPLA3 (patatin like domain 3, 1-acylglycerol-3-phosphate O-acyltransferase)
- PLCB4 (phospholipase C beta 4)
- KSR2 (kinase suppressor of ras 2)
- TNS2 (tensin 2)
- RASGRP4 (RAS guanyl releasing protein 4)
- PITPNM1 (phosphatidylinositol transfer protein membrane associated 1)
- LIPE (lipase E, hormone sensitive type)
- ARHGEF28 (Rho guanine nucleotide exchange factor 28)
- PLCE1 (phospholipase C epsilon 1)
- CDC42BPG (CDC42 binding protein kinase gamma)
- MYO9B (myosin IXB)
- DAGLA (diacylglycerol lipase alpha)
- PLCD4 (phospholipase C delta 4)
- DAGLB (diacylglycerol lipase beta)
- CDC42BPB (CDC42 binding protein kinase beta)
- DGAT2L6 (diacylglycerol O-acyltransferase 2 like 6)
- LPL (lipoprotein lipase)
- AWAT2 (acyl-CoA wax alcohol acyltransferase 2)
- PLCH2 (phospholipase C eta 2)
- AKAP13 (A-kinase anchoring protein 13)
- PNLIPRP1 (pancreatic lipase related protein 1)
- CDS2 (CDP-diacylglycerol synthase 2)
- DGKE (diacylglycerol kinase epsilon)
- DGKB (diacylglycerol kinase beta)
- PRKCH (protein kinase C eta)
- PRKCG (protein kinase C gamma)
- DGAT2 (diacylglycerol O-acyltransferase 2)
- LIPC (lipase C, hepatic type)
- PNLIPRP3 (pancreatic lipase related protein 3)
- DGKH (diacylglycerol kinase eta)
- VAV2 (vav guanine nucleotide exchange factor 2)
- MOGAT2 (monoacylglycerol O-acyltransferase 2)
- RASGRP1 (RAS guanyl releasing protein 1)
- PLCH1 (phospholipase C eta 1)
- PRKCZ (protein kinase C zeta)
- PRKD3 (protein kinase D3)
- PGS1 (phosphatidylglycerophosphate synthase 1)
- UNC13A (unc-13 homolog A)
- TRPC3 (transient receptor potential cation channel subfamily C member 3)
- GAL3ST1 (galactose-3-O-sulfotransferase 1)
- PLCZ1 (phospholipase C zeta 1)
- PLCG2 (phospholipase C gamma 2)
- CDS1 (CDP-diacylglycerol synthase 1)
- BRAF (B-Raf proto-oncogene, serine/threonine kinase)
- SGMS1 (sphingomyelin synthase 1)
- DGKI (diacylglycerol kinase iota)
- PNLIPRP2 (pancreatic lipase related protein 2 (gene/pseudogene))
- PLEKHM1 (pleckstrin homology and RUN domain containing M1)
- PRKD1 (protein kinase D1)
- RASSF1 (Ras association domain family member 1)
- SLC27A1 (solute carrier family 27 member 1)
- PCYT1A (phosphate cytidylyltransferase 1A, choline)
- DGKA (diacylglycerol kinase alpha)
- LIPF (lipase F, gastric type)
- UNC13B (unc-13 homolog B)
- MOGAT3 (monoacylglycerol O-acyltransferase 3)
- RAPGEF2 (Rap guanine nucleotide exchange factor 2)
- PLPP1 (phospholipid phosphatase 1)
- CIT (citron rho-interacting serine/threonine kinase)
- AWAT1 (acyl-CoA wax alcohol acyltransferase 1)

Set: DG(16:0/0:0/20:3n6)
Link: http://www.hmdb.ca/metabolites/HMDB56025
